# Focal Dystonia

Organism: Homo sapiens
Source: Enrichr library DisGeNET
Set type: genes associated with a disease
Resource: https://www.disgenet.org

Genes (16):
KMT2B, GCH1, TOR1A, PRKCG, ALDH5A1, TH, DYT13, GLRA1, DYT7, GNAL, POLG, TIMM8A, ARX, DRD5, PRKRA, THAP1
